ClinVar Gene-Phenotype Associations
Organism: Homo sapiens
Source: Harmonizome
SNP-phenotype associations curated by ClinVar users from various sources

Factor xiii, a subunit, deficiency of: F13A1
Febrile seizures, familial, 11: CPA6
Mitochondrial pyruvate carrier deficiency: MPC1
Legius syndrome: SPRED1
  Legius syndrome, also known as NF1-like syndrome, is a rare, genetic, skin pigmentation disorder characterized by multiple café-au-lait macules with or without axillary or inguinal freckling. (Orphanet Rare Disease Ontology, Orphanet_137605)
Serkal syndrome: WNT4
Craniosynostosis and dental anomalies: IL11RA
Congenital stationary night blindness, type 1B: GRM6
Congenital aniridia: ELP4, PAX6
Ehlers-Danlos syndrome, musculocontractural type: CHST14
  Ehlers-Danlos syndrome, musculocontractural type (MCEDS) is a form of Ehlers-Danlos syndrome (EDS; see this term) characterized by distinct craniofacial features, multiple contractures, progressive joint and skin laxity, adducted thumb, talipes equinovarus, hemorrhagic diathesis and multisystem fragility-related manifestations. (Orphanet Rare Disease Ontology, Orphanet_2953)
Oocyte maturation defect: ZP1
Hypoplastic enamel-onycholysis-hypohidrosis syndrome: MSX1
  A syndrome that affects the teeth, nails, hair, and/or skin. It is characterized by absence (hypodontia) and/or malformation of certain primary (deciduous) and secondary (permanent) teeth occurring in association with improper development of the nails, particularly the toenails. (Human Disease Ontology, DOID_6678)
Renal dysplasia: ACE, AGT, AGTR1, REN
  Renal dysplasia is a form of renal malformation in which the kidney(s) are present but their development is abnormal and incomplete. Renal dysplasia can be unilateral or bilateral (see these terms), segmental, and of variable severity, with renal aplasia corresponding to extreme dysplasia. (Orphanet Rare Disease Ontology, Orphanet_93108)
Bestrophinopathy, autosomal recessive: BEST1
Heterotaxy, visceral, X-linked: ZIC3
Kallmann syndrome 6: FGF8
Ventricular tachycardia, catecholaminergic polymorphic, 5, with or without muscle weakness: TRDN
Congenital stationary night blindness, type 1A: NYX
Primary pulmonary hypertension 3: CAV1
Costello syndrome: HRAS
  OMIM mapping confirmed by DO. [SN]. (Human Disease Ontology, DOID_0050469)
Factor H deficiency: CFH
Common variable immunodeficiency 8, with autoimmunity: LRBA
X-linked hereditary motor and sensory neuropathy: GJB1
Cardiac arrhythmia: ANK2, RYR2, SCN1B
  Any cardiac rhythm other than the normal sinus rhythm. Such a rhythm may be either of sinus or ectopic origin and either regular or irregular. An arrhythmia may be due to a disturbance in impulse formation or conduction or both. (Human Phenotype Ontology, HP_0011675)
X-linked mental retardation 63: ACSL4
Alport syndrome, X-linked recessive: COL4A5
Stormorken syndrome: STIM1
Nephrotic syndrome, type 8: ARHGDIA
Brachydactyly type B1: ROR2
Snyder Robinson syndrome: SMS
  Snyder-Robinson syndrome (SRS) is an X-linked intellectual disability syndrome, including also hypotonia, an unsteady gait, osteoporosis, kyphoscoliosis and facial asymmetry. Severe generalized psychomotor evolving to moderate to profound global intellectual disability is also observed. (Orphanet Rare Disease Ontology, Orphanet_3063)
Prostate cancer, hereditary, 13: MSMB
